Set: modalities
Species: Homo sapiens
Database: Harmonizome dataset GeneRIF Biological Term Annotations
Set type: biological term
Association: gene-biological term associations from literature-supported statements describing functions of genes
Measurement: association by literature curation

Genes (36):
- PTEN (phosphatase and tensin homolog)
- F2RL1 (F2R like trypsin receptor 1)
- MAPT (microtubule associated protein tau)
- RELA (RELA proto-oncogene, NF-kB subunit)
- FGFR3 (fibroblast growth factor receptor 3)
- NLRP2 (NLR family pyrin domain containing 2)
- ABCB1 (ATP binding cassette subfamily B member 1)
- APP (amyloid beta precursor protein)
- TAS1R2 (taste 1 receptor member 2)
- BMP2 (bone morphogenetic protein 2)
- HP (haptoglobin)
- MTOR (mechanistic target of rapamycin kinase)
- KLK3 (kallikrein related peptidase 3)
- HIF1A (hypoxia inducible factor 1 subunit alpha)
- HBA1 (hemoglobin subunit alpha 1)
- FOXA2 (forkhead box A2)
- TP53 (tumor protein p53)
- SIAH2 (siah E3 ubiquitin protein ligase 2)
- CYBA (cytochrome b-245 alpha chain)
- TGFB1 (transforming growth factor beta 1)
- OGFR (opioid growth factor receptor)
- CCND1 (cyclin D1)
- AKT1 (AKT serine/threonine kinase 1)
- BMP4 (bone morphogenetic protein 4)
- SCGN (secretagogin, EF-hand calcium binding protein)
- MECOM (MDS1 and EVI1 complex locus)
- CD44 (CD44 molecule (IN blood group))
- SOD1 (superoxide dismutase 1)
- GCG (glucagon)
- IBSP (integrin binding sialoprotein)
- EGFR (epidermal growth factor receptor)
- HBB (hemoglobin subunit beta)
- SLC19A1 (solute carrier family 19 member 1)
- BMP7 (bone morphogenetic protein 7)
- MAPK14 (mitogen-activated protein kinase 14)
- F2R (coagulation factor II thrombin receptor)
